Organism: Mus musculus
Source: Mouse Genome Informatics, Mammalian Phenotype annotations of single-gene genotypes

Genes whose perturbation gives this phenotype (3):
- Notch1 (notch 1): Notch1<tm1Con>/Notch1<+> PMID:21493891
- Rbpj (recombination signal binding protein for immunoglobulin kappa J region): Rbpj<tm1Kyo>/Rbpj<+> PMID:21493891
- Tnf (tumor necrosis factor): Tnf<Bpsm1>/Tnf<+> PMID:26195802; Tnf<Bpsm1>/Tnf<Bpsm1> PMID:26195802

Phenotype: aortic valve inflammation
local accumulation of fluid, plasma proteins, and leukocytes in the aortic valve
Identifier: MP:0031124
Synonyms: aortic semi-lunar valve inflammation; aortic semilunar valve inflammation; left arterial valve inflammation; left semi-lunar valve inflammation; left semilunar valve inflammation; left ventriculoarterial junction inflammation
Parent terms: is a cardiovalvulitis
